Palmoplantar Hyperkeratosis and True Hermaphroditism
Homo sapiens, Rat Genome Database disease ontology annotations

Identifier: DOID:9004267
Parent terms: is a 46,XX sex reversal; is a palmoplantar keratosis
Evidence codes: IAGP association of genotype and phenotype

Genes annotated directly (1):
- RSPO1 (R-spondin 1): IAGP from ClinVar
